positive regulation of Schwann cell migration
Homo sapiens, Gene Ontology annotations

Any process that activates or increases the frequency, rate or extent of Schwann cell migration.

Identifier: GO:1900149
Synonyms: up regulation of Schwann cell migration; up-regulation of Schwann cell migration; upregulation of Schwann cell migration
Parent terms: is a regulation of Schwann cell migration; is a positive regulation of glial cell migration
Regulates: positively regulates Schwann cell migration
Aspect: biological process
Evidence codes: ISS sequence or structural similarity

Genes annotated directly (2):
- MIR221 (microRNA 221): involved in, ISS (part of axon regeneration)
- MIR222 (microRNA 222): involved in, ISS (part of axon regeneration)
